# Abnormal Trabecular Bone Morphology MP:0000130

Organism: Mus musculus
Source: Enrichr library MGI Mammalian Phenotype Level 4 2024
Set type: genes associated with a phenotype
Resource: http://www.informatics.jax.org/

Genes (134):
Lbr, Hspg2, Dll3, Nos2, Ano5, Tnfrsf11a, Slc34a1, Col1a1, Ocln, Mmp13, Zfp467, Fgfr3, Klf10, Tnfsf11, Ccn2, Cav1, Iapp, Scube2, Egr1, Ccr2, Mepe, Tob2, Idh2, Thra, Col2a1,
Sfrp1, Ifitm5, Pth, Pdk4, Prrx1, Fam20c, Enam, Fblim1, Sqstm1, Papss2, Ibsp, Ctsk, Cyp19a1, Phospho1, Kl, Esrra, Nos1, Fgf23, Cldn18, Sgpl1, Fgfr2, GULOP, Col11a1, Notch2, Crtap,
Pcolce, Rassf2, Chad, Lrrk1, Adamtsl2, Fig4, Acan, Gcm2, Gas5, Lmna, Zdhhc13, Ctsl, Tcirg1, Ltbp3, Hfe, Mmp9, Cdc25a, Plcg2, Npy2r, Il10, Bgn, Hcst, Runx2, Pthlh, Prkar1a,
Pgr, Ebf2, Akr1a1, Cd68, Postn, Mbtps2, Ncor2, Tnfrsf11b, Enpp1, Col10a1, Qrfpr, Msx2, Wwox, Foxn1, Vdr, Tmem64, Calca, Cnot3, Runx3, Clec2d, Aktip, Abcb4, Prkd3, Acp5, Gpr55,
Nfkb2, Jdp2, Lrp5, Il6, Csf1r, Ano6, Satb2, Snx10, Mmp2, Ihh, Inpp4b, Inpp5d, Mmp14, Ebf1, Irs1, Clcn7, Nlrp3, Ghr, Pdia3, Hivep3, Sparc, Thrb, Csf1, Sost, Igf1,
P3h1, Il6st, Zmpste24, Tnf, Ostf1, Ighm, Ostm1, Ciita, Il11
